GO term: cytosolic tRNA wobble base thiouridylase complex
Species: Nakaseomyces glabratus CBS 138
Database: Gene Ontology annotations
Description: A complex of two proteins involved in the thiolation of uridine 34 (U34) of tRNAs decoding two-family box triplets.
Identifier: GO:0002144
Parent terms: is a intracellular protein-containing complex; is a sulfurtransferase complex
Aspect: cellular component
Evidence codes: IEA electronic annotation

Genes annotated directly (2):
- CAGL0K09416g: part of, IEA
- CAGL0L04026g: part of, IEA
